# abscisic acid-activated signaling pathway

Organism: Arabidopsis thaliana
Source: Gene Ontology annotations
Aspect: biological process
Evidence codes: IBA biological aspect of ancestor; IDA direct assay; IEA electronic annotation; IEP expression pattern; IGI genetic interaction; IMP mutant phenotype; IPI physical interaction; ISS sequence or structural similarity; TAS traceable author statement

The series of molecular signals generated by the binding of the plant hormone abscisic acid (ABA) to a receptor, and ending with modulation of a cellular process, e.g. transcription.

Genes annotated directly (101):
- ABCG25 (ATP-binding cassette family G25): involved in, IMP PMID:20133881; IDA PMID:24521878; IMP PMID:26334616
- ABCG30 (pleiotropic drug resistance 2): involved in, IMP PMID:26334616
- ABCG31 (pleiotropic drug resistance 3): involved in, IMP PMID:26334616
- ABCG40 (pleiotropic drug resistance 12): involved in, IMP PMID:20133880; IMP PMID:26334616
- ABF1 (abscisic acid responsive element-binding factor 1): acts upstream of or within, TAS PMID:12045268
- ABF3 (abscisic acid responsive elements-binding factor 3): acts upstream of or within, IMP PMID:11884679
- ABF4 (ABRE binding factor 4): acts upstream of or within, IMP PMID:11884679
- ABI4 (Integrase-type DNA-binding superfamily protein): acts upstream of or within, IMP PMID:10950871
- ABO3 (ABA overly sensitive mutant 3): acts upstream of or within, IMP PMID:20487379
- AFP1 (ABI five binding protein): acts upstream of or within, TAS PMID:12569131
- ARAC1 (RAC-like 1): acts upstream of or within, TAS PMID:11459830
- ARF10 (auxin response factor 10): acts upstream of or within, IMP PMID:17672844
- AT1G07160 (Protein phosphatase 2C family protein): involved in, IBA; IEA
- AT1G18720 (ER membrane protein, putative (DUF962)): acts upstream of or within, IGI with ABI1 PMID:33568285
- AT1G63490 (transcription factor jumonji (jmjC) domain-containing protein): acts upstream of or within negative effect, IMP PMID:31038749
- AT1G67820 (Protein phosphatase 2C family protein): involved in, IBA; IEA
- AT2G28400 (senescence regulator (Protein of unknown function, DUF584)): acts upstream of or within, IGI with ABI4 PMID:33613604
- AT2G30020 (Protein phosphatase 2C family protein): acts upstream of or within, IMP PMID:20488890 | involved in, IBA; IEA
- AT3G11100 (sequence-specific DNA binding transcription factor): acts upstream of or within, IMP PMID:34910726
- AT4G13630 (zein-binding protein (Protein of unknown function, DUF593)): acts upstream of or within, IMP PMID:39476328
- AT5G13610 (sporulation RMD1-like protein, putative (DUF155)): acts upstream of or within, IMP PMID:26163700
- AT5G19680 (Leucine-rich repeat (LRR) family protein): acts upstream of or within, IGI with TOPP4 PMID:32948668
- ATX1: involved in, IMP PMID:21309869
- BBD1 (bifunctional nuclease in basal defense response 1): acts upstream of or within, IMP PMID:33805821
- BT2 (BTB and TAZ domain protein 2): involved in, IMP PMID:19525324; IBA
- CBL1 (calcineurin B-like protein 1): acts upstream of or within, TAS PMID:12194854
- CDPK1 (calcium-dependent protein kinase 1): acts upstream of or within, TAS PMID:8943201
- CDPK6 (calcium-dependent protein kinase 6): acts upstream of or within, IMP PMID:17032064
- CDPK9 (calmodulin-like domain protein kinase 9): acts upstream of or within, IMP PMID:22041934
- CIPK15 (CBL-interacting protein kinase 15): acts upstream of or within, TAS PMID:12194854
- CIPK3 (CBL-interacting protein kinase 3): acts upstream of or within, TAS PMID:12566581
- CPK30 (calcium-dependent protein kinase 30): acts upstream of or within, TAS PMID:8943201
- CPK32 (calcium-dependent protein kinase 32): acts upstream of or within, IMP PMID:16299177
- CPK6 (Calcium-dependent protein kinase family protein): acts upstream of or within, IMP PMID:17032064
- CPL1 (C-terminal domain phosphatase-like 1): acts upstream of or within, IMP PMID:12149434
- CuAO1 (Copper amine oxidase family protein): acts upstream of or within, IMP PMID:21471330
- DOG1 (delay of germination 1): acts upstream of or within, IMP PMID:17890372 | involved in, IBA
- EDL3 (EID1-like 3): acts upstream of or within, IMP PMID:21831845 | involved in, IBA
- EEL (Basic-leucine zipper (bZIP) transcription factor family protein): acts upstream of or within, TAS PMID:12084834
- FCLY (farnesylcysteine lyase): acts upstream of or within, IMP PMID:19969520
- GCR1 (G-protein-coupled receptor 1): involved in, IMP PMID:17322342
- GP ALPHA 1 (G protein alpha subunit 1): acts upstream of or within, TAS PMID:11408655 | involved in, IMP PMID:17322342
- GPX3 (glutathione peroxidase 3): acts upstream of or within, IMP PMID:16998070
- HAT22 (Homeobox-leucine zipper protein family): acts upstream of or within, IMP PMID:27697148 | involved in, IBA
- HB5 (homeobox protein 5): acts upstream of or within, TAS PMID:12678559
- HB6 (homeobox protein 6): acts upstream of or within, TAS PMID:12065416
- HFR1 (basic helix-loop-helix (bHLH) DNA-binding superfamily protein): acts upstream of or within, IMP PMID:21692804
- ICE1 (basic helix-loop-helix (bHLH) DNA-binding superfamily protein): acts upstream of or within, IMP PMID:31123050
- iqd21 (IQ-domain 21): involved in, IMP PMID:10963598; IMP PMID:11429606; IBA
- KEG (protein kinases;ubiquitin-protein ligase): acts upstream of or within, IGI with ABI5 PMID:17194765; IMP PMID:17194765; IMP PMID:18815384 | involved in, IEA
- KIN10 (SNF1 kinase homolog 10): acts upstream of or within, IMP PMID:19302419
- LEC1 (Histone superfamily protein): involved in, IMP PMID:17322342; IEA
- LECRKA4.1 (lectin receptor kinase a4.1): acts upstream of or within, IMP PMID:18987212
- LECRKA4.2 (lectin receptor kinase a4.1): acts upstream of or within, IMP PMID:18987212 | involved in, IEA
- LECRKA4.3 (lectin receptor kinase a4.3): acts upstream of or within, IMP PMID:18987212 | involved in, IEA
- LTI65 (CAP160 protein): acts upstream of or within, IEP PMID:11005831
- LYK3 (protein kinase family protein / peptidoglycan-binding LysM domain-containing protein): acts upstream of or within, IMP PMID:24639336 | involved in, IBA
- MAPKKK17 (mitogen-activated protein kinase kinase kinase 17): involved in, IMP PMID:25720833; IBA; IEA
- MAPKKK18 (mitogen-activated protein kinase kinase kinase 18): involved in, IMP PMID:25720833; IBA; IEA
- MAPKKK20 (mitogen-activated protein kinase kinase kinase 20): involved in, IMP PMID:27913741
- MED32 (mediator of RNA polymerase II transcription subunit-like protein): acts upstream of or within, IDA PMID:33777083
- MKK3 (mitogen-activated protein kinase kinase 3): involved in, IMP PMID:25720833
- MKK5 (MAP kinase kinase 5): involved in, IMP PMID:27913741
- MPK3 (mitogen-activated protein kinase 3): acts upstream of or within, TAS PMID:12434021
- MPK6 (MAP kinase 6): involved in, IMP PMID:27913741
- MPK9 (MAP kinase 9): acts upstream of or within, IMP PMID:19910530
- MYB32 (myb domain protein 32): involved in, IGI with ABI4 PMID:34315599
- NF-YA5 (nuclear factor Y, subunit A5): involved in, IMP PMID:17322342
- NF-YB6 (nuclear factor Y, subunit B6): involved in, IMP PMID:17322342; IEA
- NF-YC3 (nuclear factor Y, subunit C3): acts upstream of or within, IGI with NF-YC9, NF-YC4 PMID:27624486
- NF-YC4 (nuclear factor Y, subunit C4): acts upstream of or within, IGI with NF-YC9, NF-YC3 PMID:27624486 | involved in, IMP PMID:17322342
- NF-YC9 (nuclear factor Y, subunit C9): acts upstream of or within, IGI with NF-YC3, NF-YC4 PMID:27624486
- NRP1: acts upstream of or within, IMP PMID:20016941
- OCP3 (overexpressor of cationic peroxidase 3): involved in, IMP PMID:19175769
- OST1 (Protein kinase superfamily protein): acts upstream of or within, TAS PMID:12514244
- PERK4 (roline-rich extensin-like receptor kinase 4): acts upstream of or within, IMP PMID:19566594 | involved in, IBA
- PLC1 (phospholipase C1): acts upstream of or within, TAS PMID:11340187
- PLDALPHA1 (phospholipase D alpha 1): acts upstream of or within, IMP PMID:26935351
- PP2C5 (phosphatase 2C5): acts upstream of or within, IMP PMID:20488890 | involved in, IBA; IEA
- PP2CA (protein phosphatase 2CA): acts upstream of or within, IMP PMID:16339800; TAS PMID:9448270
- PRN (pirin): involved in, IMP PMID:17322342
- PUB8 (plant U-box 8): involved in, IGI with ABI5, ABI3 PMID:36715300
- PYL1 (PYR1-like 1): acts upstream of or within, IGI with PYL2, PYL4, PYR1 PMID:19874541; IMP PMID:35388459 | involved in, IDA PMID:19407142; IDA PMID:19407143; IDA PMID:19898420; IBA; 1 more
- PYL2 (PYR1-like 2): acts upstream of or within, IGI with PYL4, PYR1, PYL1 PMID:19874541 | involved in, IDA PMID:19407142; IDA PMID:19898420; ISS; IBA; 1 more
- PYL3 (PYR1-like 3): involved in, IDA PMID:22579247; ISS; IBA
- PYL4 (PYR1-like 4): acts upstream of or within, IGI with PYL2, PYR1, PYL1 PMID:19874541 | involved in, IDA PMID:19624469; ISS; IBA
- PYL5 (Polyketide cyclase/dehydrase and lipid transport superfamily protein): involved in, IDA PMID:19407143; IDA PMID:19624469; IBA
- PYR1 (Polyketide cyclase/dehydrase and lipid transport superfamily protein): acts upstream of or within, IPI with PYL4 PMID:19407142 | involved in, IDA PMID:19407142; IDA PMID:19624469; IBA; IEA
- RBOH F (respiratory burst oxidase protein F): acts upstream of or within, TAS PMID:12773379
- RCAR1 (regulatory component of ABA receptor 1): involved in, IDA PMID:19407143; ISS; IBA
- RCAR3 (regulatory components of ABA receptor 3): acts upstream of or within, IDA PMID:19769575 | involved in, IDA PMID:19407143; IDA PMID:19624469; IDA PMID:19769575; IBA
- RCN1 (ARM repeat superfamily protein): acts upstream of or within, TAS PMID:12417706
- ROP10 (RHO-related protein from plants 10): acts upstream of or within, TAS PMID:12417701
- RPK1 (receptor-like protein kinase 1): acts upstream of or within, IMP PMID:15772289
- SAL1 (SAL1 phosphatase-like protein): acts upstream of or within, IMP PMID:11485991
- SFR6 (sensitive to freezing 6): acts upstream of or within, IDA PMID:33777083
- SIP4 (SOS3-interacting protein 4): involved in, IGI with ABI5 PMID:25858916
- SNRK2.3 (sucrose nonfermenting 1(SNF1)-related protein kinase 2.3): acts upstream of or within, TAS PMID:10634783
- SOS5 (Fasciclin-like arabinogalactan family protein): acts upstream of or within, IGI with CPL1, SAD1 PMID:24603604 | involved in, IBA
- SWP (RNA polymerase II transcription mediator): acts upstream of or within, IDA PMID:33777083
- UBA2A (UBP1-associated protein 2A): acts upstream of or within, TAS PMID:12181571

Genes annotated directly: involved in, IEA (4):
AT3G08870, MLP423, MAPKKK16, IBR5

Genes annotated directly: involved in, IBA (6):
AT2G05050, AT2G41870, AT3G27140, AT3G57540, AT4G08260, HAT9

Genes annotated directly: involved in, ISS; IBA (6):
- PYL7 (PYR1-like 7)
- PYL13 (PYR1-like 13)
- PYL11 (PYR1-like 11)
- PYL10 (PYR1-like 10)
- PYL12 (PYR1-like 12)
- PYL6 (PYR1-like 6)

Complexes and other annotated entities (4):
- PYL3 ABA receptor complex: involved in, IDA PMID:22579247
- PYR1 ABA receptor complex: involved in, IDA PMID:19407142
- PYL1 ABA receptor complex: involved in, IDA PMID:19407142
- PYL2 ABA receptor complex: involved in, IDA PMID:19407142

Further genes annotated to more specific terms (2):
CBP20 ABH1

Identifier: GO:0009738
Synonyms: ABA signal transduction; ABA signaling; abscisic acid mediated signalling
Parent terms: is a hormone-mediated signaling pathway; part of cellular response to abscisic acid stimulus
Child terms with annotated genes: abscisic acid-activated signaling pathway involved in stomatal movement (2)
